Organism: Homo sapiens
Source: ChEA3 tissue library, hematopoietic
Content: genes co-expressed with the factor in samples of this tissue

Co-expressed genes (300):
MED18, DASS-23B5.2, POU5F1B, ZNF556, USP9YP31, SLITRK2, RP11-670N15.2, RP11-173M1.3, AC006509.7, C1orf167, CES5A, RP11-113I24.1, IGHVIII-5-1, M1AP, MYF5, MTATP6P2, AICDA, CYP1A2, IGHD2OR15-2A, IGHD2OR15-2B, IGKV3-34, RP6-166C19.12, RP6-166C19.13, RP6-166C19.15, RP6-166C19.16,
RP6-166C19.19, RP6-166C19.21, RP11-702M1.2, RP11-628J14.1, DLX6, RP11-121C6.4, RAB28P1, RP1-107N3.2, FER1L5, HLA-N, RP11-144A16.4, RBMY2XP, TRAPPC2P9, OR7A18P, AC004386.3, RP11-42I10.3, RP11-404J24.1, SLC26A8, CTB-147N14.7, FXYD6P3, RP11-529J17.5, RP11-627K11.5, RP11-17E15.1, AC005042.1, AC006499.9,
AC007322.5, AC008622.1, AC008641.1, AC011380.1, AC012363.1, AC016734.1, AC018902.1, AC022210.1, AC026449.1, AC055866.1, AC069499.1, AC073130.2, AC091304.1, AC098784.1, AC104581.1, AC105009.1, AC126407.1, AL049872.1, AL138751.1, AL158839.1, AL356135.1, AP001888.1, CR759815.1, CR847794.1, CT476828.15,
CT476828.7, CT476828.8, CTD-2031P19.4, GU182354.5, GU182358.3, HCG19P, IGHD1-1, IGHD1-14, IGHD1-20, IGHD1-26, IGHD1-7, IGHD1OR15-1A, IGHD1OR15-1B, IGHD2-21, IGHD4-11, IGHD4-17, IGHD4-23, IGHD4-4, IGHD4OR15-4A, IGHD4OR15-4B, IGHD5-12, IGHD5-18, IGHD5-24, IGHD5-5, IGHD5OR15-5A,
IGHD5OR15-5B, IGHD6-13, IGHD6-19, IGHD6-25, IGHD6-6, IGHD7-27, IGHV1OR16-2, IGHVIII-22-2, KRT18P53, NMTRS-TGA3-1, RP1-66C13.2, RP11-145M9.2, RP11-157B13.10, RP11-23E10.5, RP11-324E6.8, RP11-395E19.5, RP11-432M8.4, RP11-435I10.6, RP11-467N20.8, RP11-552E4.4, RP6-166C19.17, RP6-166C19.18, RP6-166C19.20, RP6-166C19.23, RPL41P5,
TRBD1, TRDD1, TRDD2, TRDD3, TSPY16P, USP9YP22, USP9YP24, WI2-1043J20.1, IGHVII-62-1, GS1-388B5.8, AC087651.1, TSPY21P, RP11-483E23.12, RP11-536P16.11, CH17-184J24.5, AC063956.1, AC063956.2, AC087499.8, CTD-2579N5.4, RP13-177J6.1, RP13-177J6.2, CTD-2057D4.2, RP11-507A3.1, RP11-105L10.1, CT47A6,
RP1-37N7.7, ELOCP13, RP5-1193P9.2, TSPY18P, TSPY19P, AL135842.1, RP11-485B17.12, CYP3A137P, AP000351.4, AC006335.10, KRTAP9-11P, KRTAP5-14P, CH17-223I5.7, GU182354.3, ZYXP1, DUX4L12, RP11-790L1.3, RP4-608O15.3, RP11-153F5.2, AC010154.2, RP11-1236K1.11, RP11-492L8.1, RP11-564H18.1, RP1-202I21.3, PRAMEF28P,
KSR1P1, AC009947.2, RP11-468N14.8, RPS27AP14, REXO1L4P, SLC25A1P2, RP11-932O9.3, RP11-568A7.1, AC137527.2, RP1-138A5.2, RP11-160K17.1, RP11-700E23.3, RP5-1014O16.9, RP11-726G23.8, GU182353.5, RP11-510N19.3, RP1-232L24.5, ELOCP4, ELOCP5, RP11-373F14.2, RP11-657G5.2, PLA2G12AP2, GU182355.5, KCNG4, RP11-167H9.1,
RP11-1437A8.7, RP11-23E10.7, AGPAT5P1, RP1-209B9.2, RP5-901A4.5, MTND4LP3, AC007557.5, CTD-2194M22.1, RP11-75A5.1, GU182352.6, RP13-359K18.1, CABP4, RP11-475F14.1, USP9YP8, RP11-450H5.4, RP11-598F17.2, OR9G2P, RP11-521D12.4, MRPS17P3, MTCO3P46, PKD1L2, OR5G1P, RP11-14J16.1, HMGN1P34, CTC-457E21.7,
RP11-148O7.2, DISP2, RP3-393B19.1, TRIM60P10Y, ELOCP17, AC007274.5, RCC2P2, AC009518.3, RBM22P7, RP11-121C1.1, AC006445.1, RP4-667H12.4, RP11-955H22.2, RP11-366N18.2, TAAR7P, CRPP1, CTD-2331H12.9, AC009121.1, GS1-388B5.6, RP11-37O16.8, IGHVIII-25-1, OR5AQ1P, WBP1LP5, HLA-DQB3, MTND5P22,
CHST5, AC073465.2, CTC-233O10.1, PGBD4P6, MTND1P1, RP11-163O19.3, ELOCP11, ELOCP16, ELOCP10, ELOCP34, DEFB117, AC007274.2, RP11-484M3.5, HSPE1P24, RP11-468N14.7, RP5-1021I20.7, RP13-34L8.8, CH17-184J24.3, CH17-184J24.4, CH17-220P3.1, CH17-220P3.2, CH17-220P3.3, TSPY24P, AL133475.1, MEF2AP1,
RP11-295P22.3, ZYG11A, REXO1L9P, RP11-380I20.2, RP11-575N15.1, RP11-1437A8.2, ARL5AP1, RP11-370P15.1, REXO1L5P, ELOCP15, ELOCP8, RP11-147B8.3, RP11-317O24.3, HSFY5P, RP11-80F22.16, GAPDHP53, OR6C73P, RP1-302D9.5, RP3-380C13.2, RP11-468N14.3, RP4-655L22.5, RP1-197J16.1, RP11-179A10.2, FGFR3P1, CTD-2151A2.3

Transcription factor: ST18 (ST18 C2H2C-type zinc finger transcription factor)
